Organism: Homo sapiens
Source: Enrichr library Azimuth Cell Types 2021
Set type: marker genes of a cell type
Resource: https://azimuth.hubmapconsortium.org/

Genes (10):
- HLA-DQA1 (major histocompatibility complex, class II, DQ alpha 1)
- FCER1A (Fc epsilon receptor Ia)
- HLA-DQB1 (major histocompatibility complex, class II, DQ beta 1)
- PKIB (cAMP-dependent protein kinase inhibitor beta)
- HLA-DPB1 (major histocompatibility complex, class II, DP beta 1)
- HLA-DRA (major histocompatibility complex, class II, DR alpha)
- CD1E (CD1e molecule)
- HLA-DPA1 (major histocompatibility complex, class II, DP alpha 1)
- IL2RG (interleukin 2 receptor subunit gamma)
- CD1C (CD1c molecule)

Gene list: Myeloid Dendritic Type 2 CL0000782
